microRNA set: Complement and coagulation cascades
Species: Homo sapiens
Database: miEAA, KEGG mature

microRNAs (720):
hsa-miR-373-3p, hsa-miR-514a-5p, hsa-miR-7106-5p, hsa-miR-887-5p, hsa-miR-3171, hsa-miR-7847-3p, hsa-miR-3658, hsa-miR-6818-3p, hsa-miR-9500, hsa-miR-6516-5p, hsa-miR-3689d, hsa-miR-30e-3p, hsa-miR-215-5p, hsa-miR-185-3p, hsa-miR-6890-3p, hsa-miR-486-5p, hsa-miR-670-3p, hsa-miR-4507, hsa-miR-6779-5p, hsa-miR-4728-5p, hsa-miR-3681-3p, hsa-miR-23b-3p, hsa-miR-5571-5p, hsa-miR-3938, hsa-miR-6892-3p,
hsa-miR-4665-5p, hsa-miR-29b-3p, hsa-miR-1245b-3p, hsa-miR-4699-5p, hsa-miR-9-5p, hsa-miR-145-5p, hsa-miR-759, hsa-miR-939-3p, hsa-miR-6504-5p, hsa-let-7c-5p, hsa-miR-5585-3p, hsa-miR-27a-3p, hsa-miR-520b-3p, hsa-miR-25-5p, hsa-miR-17-5p, hsa-miR-513c-5p, hsa-miR-6890-5p, hsa-miR-6848-5p, hsa-miR-6511b-3p, hsa-miR-629-3p, hsa-miR-570-3p, hsa-miR-1247-3p, hsa-miR-3977, hsa-miR-4770, hsa-miR-4650-5p,
hsa-miR-520d-3p, hsa-miR-508-5p, hsa-miR-409-3p, hsa-miR-665, hsa-miR-520c-3p, hsa-miR-34b-3p, hsa-miR-4310, hsa-miR-5698, hsa-miR-5590-3p, hsa-miR-183-5p, hsa-miR-1193, hsa-miR-3622b-3p, hsa-miR-6832-5p, hsa-miR-4638-5p, hsa-miR-6821-3p, hsa-miR-6860, hsa-miR-548h-3p, hsa-miR-6511a-3p, hsa-miR-4278, hsa-miR-223-3p, hsa-miR-1-3p, hsa-miR-3127-5p, hsa-miR-6849-3p, hsa-miR-548aj-3p, hsa-miR-4726-5p,
hsa-miR-6129, hsa-miR-6799-5p, hsa-miR-526b-3p, hsa-miR-623, hsa-miR-7151-5p, hsa-miR-410-3p, hsa-miR-5585-5p, hsa-miR-4290, hsa-miR-3155a, hsa-miR-651-3p, hsa-miR-6792-3p, hsa-miR-514b-5p, hsa-miR-142-5p, hsa-miR-1233-3p, hsa-miR-16-5p, hsa-miR-3152-3p, hsa-miR-4632-5p, hsa-miR-6882-5p, hsa-miR-4436b-3p, hsa-miR-3692-3p, hsa-miR-3192-5p, hsa-miR-6504-3p, hsa-miR-20b-5p, hsa-miR-18a-5p, hsa-miR-548aq-3p,
hsa-miR-4284, hsa-miR-4696, hsa-miR-1972, hsa-miR-660-3p, hsa-miR-30a-5p, hsa-miR-6081, hsa-miR-302c-3p, hsa-miR-6735-5p, hsa-miR-4724-3p, hsa-miR-635, hsa-miR-1976, hsa-miR-1249-5p, hsa-miR-8052, hsa-miR-4772-3p, hsa-miR-26b-5p, hsa-miR-122-3p, hsa-miR-4538, hsa-miR-542-3p, hsa-miR-6741-3p, hsa-let-7f-5p, hsa-miR-520e-3p, hsa-miR-6835-3p, hsa-miR-3529-5p, hsa-miR-6780a-5p, hsa-miR-211-5p,
hsa-miR-658, hsa-miR-596, hsa-miR-29a-3p, hsa-miR-3689b-3p, hsa-miR-329-3p, hsa-miR-5699-3p, hsa-miR-210-5p, hsa-miR-4735-3p, hsa-miR-450a-1-3p, hsa-miR-6830-5p, hsa-miR-877-3p, hsa-miR-326, hsa-miR-302b-3p, hsa-miR-6803-5p, hsa-miR-3120-5p, hsa-miR-6808-5p, hsa-miR-940, hsa-miR-4298, hsa-miR-4701-5p, hsa-miR-455-3p, hsa-miR-6794-5p, hsa-miR-548t-5p, hsa-miR-7851-3p, hsa-miR-23a-5p, hsa-miR-4488,
hsa-miR-3912-5p, hsa-miR-6783-3p, hsa-miR-1304-3p, hsa-miR-136-5p, hsa-miR-942-5p, hsa-miR-485-5p, hsa-miR-181a-5p, hsa-miR-4291, hsa-miR-106a-3p, hsa-miR-4252, hsa-miR-149-5p, hsa-miR-5697, hsa-miR-205-5p, hsa-miR-3121-3p, hsa-miR-29c-3p, hsa-miR-3200-5p, hsa-miR-6864-3p, hsa-miR-6499-3p, hsa-let-7d-5p, hsa-miR-7110-3p, hsa-miR-4781-5p, hsa-miR-19b-3p, hsa-miR-571, hsa-miR-5690, hsa-miR-4752,
hsa-miR-3074-5p, hsa-miR-1252-5p, hsa-miR-515-5p, hsa-miR-3190-3p, hsa-miR-4687-5p, hsa-miR-6132, hsa-miR-335-5p, hsa-miR-4684-3p, hsa-miR-1273c, hsa-miR-6831-5p, hsa-miR-6086, hsa-miR-15a-5p, hsa-miR-6848-3p, hsa-miR-662, hsa-miR-10b-5p, hsa-miR-197-3p, hsa-miR-7855-5p, hsa-miR-545-3p, hsa-miR-548z, hsa-miR-8485, hsa-miR-30c-1-3p, hsa-miR-653-5p, hsa-miR-30b-5p, hsa-miR-8067, hsa-miR-378a-5p,
hsa-miR-6500-3p, hsa-miR-424-5p, hsa-miR-1205, hsa-miR-3689a-3p, hsa-miR-4438, hsa-miR-6824-3p, hsa-miR-421, hsa-miR-4685-3p, hsa-miR-6739-5p, hsa-miR-4437, hsa-miR-30a-3p, hsa-miR-6774-5p, hsa-miR-4257, hsa-miR-376c-3p, hsa-miR-3187-3p, hsa-miR-652-3p, hsa-miR-138-5p, hsa-miR-219b-3p, hsa-miR-6806-3p, hsa-miR-4745-5p, hsa-miR-19a-3p, hsa-miR-1304-5p, hsa-miR-6746-5p, hsa-miR-6787-3p, hsa-miR-548d-3p,
hsa-miR-5193, hsa-miR-6832-3p, hsa-miR-3618, hsa-miR-6742-3p, hsa-miR-101-3p, hsa-miR-193a-3p, hsa-miR-1295b-3p, hsa-miR-6817-3p, hsa-miR-132-3p, hsa-miR-3678-3p, hsa-miR-6778-3p, hsa-miR-301a-3p, hsa-miR-4731-5p, hsa-miR-4755-3p, hsa-miR-550b-2-5p, hsa-miR-6833-5p, hsa-miR-6875-3p, hsa-miR-6883-5p, hsa-miR-762, hsa-miR-3919, hsa-miR-6833-3p, hsa-miR-6764-3p, hsa-miR-2861, hsa-miR-935, hsa-miR-6777-5p,
hsa-miR-576-5p, hsa-miR-4648, hsa-miR-6871-3p, hsa-miR-130b-3p, hsa-miR-6876-5p, hsa-miR-124-3p, hsa-miR-30e-5p, hsa-miR-216b-3p, hsa-miR-3655, hsa-miR-93-5p, hsa-miR-4793-3p, hsa-miR-562, hsa-miR-548ac, hsa-miR-4781-3p, hsa-miR-483-3p, hsa-miR-7152-5p, hsa-miR-5196-3p, hsa-miR-6878-3p, hsa-miR-4659b-3p, hsa-miR-150-5p, hsa-miR-142-3p, hsa-miR-6506-5p, hsa-miR-4254, hsa-miR-5589-5p, hsa-miR-4763-3p,
hsa-miR-875-3p, hsa-miR-650, hsa-miR-4448, hsa-miR-4794, hsa-miR-6851-5p, hsa-miR-195-5p, hsa-miR-1250-3p, hsa-miR-375-3p, hsa-miR-122-5p, hsa-miR-6844, hsa-miR-6751-5p, hsa-miR-610, hsa-miR-6812-3p, hsa-miR-30b-3p, hsa-miR-4539, hsa-miR-196a-3p, hsa-miR-150-3p, hsa-miR-3652, hsa-miR-5000-5p, hsa-miR-181a-3p, hsa-miR-323a-3p, hsa-miR-320e, hsa-miR-302a-3p, hsa-miR-6134, hsa-miR-4453,
hsa-miR-589-3p, hsa-miR-588, hsa-let-7i-5p, hsa-let-7e-5p, hsa-miR-3664-5p, hsa-miR-3127-3p, hsa-miR-3612, hsa-miR-4768-3p, hsa-miR-1237-3p, hsa-miR-4432, hsa-miR-6516-3p, hsa-miR-3683, hsa-miR-519c-3p, hsa-miR-190a-3p, hsa-miR-4740-3p, hsa-miR-6739-3p, hsa-miR-622, hsa-miR-3672, hsa-miR-6747-3p, hsa-miR-548b-3p, hsa-miR-525-5p, hsa-miR-4645-3p, hsa-miR-875-5p, hsa-miR-130b-5p, hsa-miR-1297,
hsa-miR-7703, hsa-miR-6884-3p, hsa-miR-6733-5p, hsa-miR-4645-5p, hsa-miR-6513-5p, hsa-miR-3614-5p, hsa-miR-6800-5p, hsa-miR-129-5p, hsa-miR-515-3p, hsa-miR-6790-3p, hsa-miR-4421, hsa-miR-192-3p, hsa-miR-125a-5p, hsa-miR-4668-5p, hsa-miR-33b-3p, hsa-miR-30c-2-3p, hsa-miR-7974, hsa-miR-4481, hsa-miR-6853-3p, hsa-miR-675-5p, hsa-miR-3135b, hsa-miR-146a-5p, hsa-miR-4259, hsa-miR-21-5p, hsa-miR-4287,
hsa-miR-1260b, hsa-miR-204-3p, hsa-miR-519d-5p, hsa-miR-216a-3p, hsa-miR-7843-5p, hsa-miR-4649-5p, hsa-miR-519e-3p, hsa-miR-3613-3p, hsa-miR-8073, hsa-miR-520a-5p, hsa-miR-6127, hsa-miR-2276-5p, hsa-miR-1292-3p, hsa-miR-4500, hsa-miR-634, hsa-miR-3145-5p, hsa-miR-7109-5p, hsa-miR-5189-5p, hsa-miR-1285-3p, hsa-miR-4649-3p, hsa-miR-221-5p, hsa-miR-519d-3p, hsa-miR-4659a-3p, hsa-miR-548x-3p, hsa-miR-1263,
hsa-miR-4489, hsa-miR-532-3p, hsa-miR-7157-5p, hsa-miR-4537, hsa-miR-378g, hsa-miR-4697-5p, hsa-miR-3646, hsa-miR-6879-5p, hsa-miR-1207-5p, hsa-miR-626, hsa-miR-5787, hsa-miR-128-3p, hsa-miR-4778-3p, hsa-miR-4753-3p, hsa-miR-204-5p, hsa-miR-6846-5p, hsa-miR-769-5p, hsa-miR-6511a-5p, hsa-miR-4279, hsa-miR-548as-3p, hsa-miR-3689c, hsa-miR-3659, hsa-miR-6880-5p, hsa-miR-6720-5p, hsa-miR-377-5p,
hsa-miR-2682-3p, hsa-miR-5011-5p, hsa-miR-497-5p, hsa-miR-4510, hsa-miR-548s, hsa-miR-3130-3p, hsa-miR-5089-5p, hsa-miR-340-5p, hsa-miR-6895-3p, hsa-miR-3122, hsa-miR-4451, hsa-miR-92a-3p, hsa-miR-6777-3p, hsa-miR-23b-5p, hsa-miR-365b-5p, hsa-miR-3927-3p, hsa-miR-3609, hsa-miR-664a-5p, hsa-miR-302d-3p, hsa-miR-5586-3p, hsa-miR-1238-3p, hsa-miR-7-5p, hsa-miR-6124, hsa-miR-302e, hsa-miR-143-5p,
hsa-miR-4446-5p, hsa-miR-3929, hsa-miR-6771-5p, hsa-miR-6819-3p, hsa-miR-22-5p, hsa-miR-192-5p, hsa-miR-4706, hsa-miR-5008-5p, hsa-miR-519e-5p, hsa-miR-6732-5p, hsa-miR-4691-5p, hsa-miR-4701-3p, hsa-miR-6133, hsa-miR-7106-3p, hsa-miR-4760-3p, hsa-miR-5695, hsa-let-7b-5p, hsa-miR-6765-5p, hsa-miR-548j-3p, hsa-miR-520a-3p, hsa-let-7g-5p, hsa-miR-6868-3p, hsa-miR-4505, hsa-miR-1279, hsa-miR-4698,
hsa-miR-6813-3p, hsa-miR-484, hsa-miR-1306-5p, hsa-miR-6865-3p, hsa-miR-500a-3p, hsa-miR-2116-3p, hsa-miR-302d-5p, hsa-miR-5001-3p, hsa-miR-4687-3p, hsa-miR-3186-5p, hsa-miR-4757-5p, hsa-miR-6809-3p, hsa-miR-6839-3p, hsa-miR-4709-5p, hsa-miR-5582-3p, hsa-miR-330-5p, hsa-miR-613, hsa-miR-4422, hsa-miR-2115-5p, hsa-miR-4273, hsa-miR-188-5p, hsa-miR-3117-5p, hsa-miR-3665, hsa-miR-3940-5p, hsa-miR-548ah-5p,
hsa-miR-106a-5p, hsa-miR-4486, hsa-miR-4677-5p, hsa-miR-5007-3p, hsa-miR-18b-5p, hsa-miR-548am-3p, hsa-miR-4673, hsa-miR-1307-3p, hsa-miR-890, hsa-miR-934, hsa-let-7a-5p, hsa-miR-7162-3p, hsa-miR-3649, hsa-miR-423-3p, hsa-miR-362-3p, hsa-miR-548m, hsa-miR-4779, hsa-miR-8077, hsa-miR-186-5p, hsa-miR-1227-3p, hsa-miR-181c-3p, hsa-miR-3153, hsa-miR-4662a-3p, hsa-miR-4466, hsa-miR-6889-5p,
hsa-miR-494-3p, hsa-miR-532-5p, hsa-miR-6731-5p, hsa-miR-4799-5p, hsa-miR-4443, hsa-miR-3065-3p, hsa-miR-627-3p, hsa-miR-619-3p, hsa-miR-30d-3p, hsa-miR-4722-5p, hsa-miR-361-5p, hsa-miR-3199, hsa-miR-1302, hsa-miR-7843-3p, hsa-miR-664a-3p, hsa-miR-6749-3p, hsa-miR-561-5p, hsa-miR-1237-5p, hsa-miR-3116, hsa-miR-202-3p, hsa-miR-6873-3p, hsa-miR-371b-3p, hsa-miR-6866-3p, hsa-miR-5196-5p, hsa-miR-552-3p,
hsa-miR-6130, hsa-miR-1248, hsa-miR-6780b-3p, hsa-miR-6729-5p, hsa-miR-519b-3p, hsa-miR-6744-3p, hsa-miR-6736-5p, hsa-miR-664b-5p, hsa-miR-488-5p, hsa-miR-372-3p, hsa-miR-20a-5p, hsa-miR-365a-5p, hsa-miR-125a-3p, hsa-miR-4522, hsa-miR-578, hsa-miR-198, hsa-miR-508-3p, hsa-miR-18a-3p, hsa-miR-6756-3p, hsa-miR-1827, hsa-miR-3200-3p, hsa-miR-2467-3p, hsa-miR-4716-3p, hsa-miR-1277-5p, hsa-miR-3144-3p,
hsa-miR-15b-5p, hsa-miR-6089, hsa-miR-4524b-3p, hsa-miR-4708-5p, hsa-miR-619-5p, hsa-miR-631, hsa-miR-4458, hsa-miR-4635, hsa-miR-193b-3p, hsa-miR-519a-3p, hsa-miR-4640-5p, hsa-miR-1225-3p, hsa-miR-4780, hsa-miR-3148, hsa-miR-500b-3p, hsa-miR-6887-3p, hsa-miR-7151-3p, hsa-miR-6512-3p, hsa-miR-6515-5p, hsa-miR-6776-5p, hsa-miR-4797-5p, hsa-miR-2116-5p, hsa-miR-3175, hsa-miR-655-5p, hsa-miR-8085,
hsa-miR-6852-5p, hsa-miR-548ae-3p, hsa-miR-4498, hsa-miR-526b-5p, hsa-miR-4314, hsa-miR-148a-3p, hsa-miR-4776-3p, hsa-miR-99a-5p, hsa-miR-3191-5p, hsa-miR-6088, hsa-miR-7160-5p, hsa-miR-432-5p, hsa-miR-6843-3p, hsa-miR-766-3p, hsa-miR-6788-5p, hsa-miR-4465, hsa-miR-4650-3p, hsa-miR-548az-5p, hsa-miR-6838-5p, hsa-miR-4258, hsa-miR-6077, hsa-miR-4674, hsa-miR-656-3p, hsa-miR-153-5p, hsa-miR-6722-5p,
hsa-miR-6804-3p, hsa-miR-30c-5p, hsa-miR-6845-3p, hsa-miR-4430, hsa-miR-3622a-3p, hsa-miR-4747-5p, hsa-miR-224-5p, hsa-miR-6785-5p, hsa-miR-922, hsa-miR-6508-3p, hsa-miR-498-5p, hsa-miR-6889-3p, hsa-miR-6836-5p, hsa-miR-1228-5p, hsa-miR-504-3p, hsa-miR-3925-5p, hsa-miR-6128, hsa-miR-1286, hsa-miR-4762-3p, hsa-miR-144-3p, hsa-miR-493-5p, hsa-miR-4663, hsa-miR-512-3p, hsa-miR-1273h-5p, hsa-miR-5587-5p,
hsa-miR-3661, hsa-miR-4749-5p, hsa-miR-302a-5p, hsa-miR-339-5p, hsa-miR-4530, hsa-miR-518c-5p, hsa-miR-4796-3p, hsa-miR-3187-5p, hsa-miR-657, hsa-miR-143-3p, hsa-miR-7977, hsa-miR-4714-3p, hsa-miR-873-3p, hsa-miR-6508-5p, hsa-miR-6797-5p, hsa-miR-3926, hsa-miR-3120-3p, hsa-miR-6876-3p, hsa-miR-5582-5p, hsa-miR-30d-5p, hsa-miR-587, hsa-miR-193b-5p, hsa-miR-3155b, hsa-miR-744-5p, hsa-miR-98-5p,
hsa-miR-6877-3p, hsa-miR-186-3p, hsa-miR-149-3p, hsa-miR-4646-5p, hsa-miR-6893-5p, hsa-miR-127-5p, hsa-miR-1260a, hsa-miR-338-3p, hsa-miR-5001-5p, hsa-miR-3064-5p, hsa-miR-371a-3p, hsa-miR-6801-5p, hsa-miR-3124-3p, hsa-miR-216a-5p, hsa-miR-10a-5p, hsa-miR-4478, hsa-miR-6888-3p, hsa-miR-4670-3p, hsa-miR-1224-3p, hsa-miR-206, hsa-miR-302b-5p, hsa-miR-640, hsa-miR-29a-5p, hsa-miR-1343-3p, hsa-miR-888-5p,
hsa-miR-342-3p, hsa-miR-548ah-3p, hsa-miR-1275, hsa-miR-216b-5p, hsa-miR-548c-3p, hsa-miR-6855-5p, hsa-miR-4725-5p, hsa-miR-4476, hsa-miR-4492, hsa-miR-873-5p, hsa-miR-4311, hsa-miR-155-5p, hsa-miR-6765-3p, hsa-miR-4435, hsa-miR-425-5p, hsa-miR-106b-5p, hsa-miR-5186, hsa-miR-6815-3p, hsa-miR-3928-5p, hsa-miR-4661-3p, hsa-miR-4768-5p, hsa-miR-1262, hsa-miR-4283, hsa-miR-302f, hsa-miR-612,
hsa-miR-450a-5p, hsa-miR-6805-5p, hsa-miR-6781-3p, hsa-miR-1910-3p, hsa-miR-3170, hsa-miR-4690-5p, hsa-miR-3913-5p, hsa-miR-593-3p, hsa-miR-6884-5p, hsa-miR-8083, hsa-miR-6807-5p, hsa-miR-5189-3p, hsa-miR-379-5p, hsa-miR-1299, hsa-miR-7156-5p, hsa-miR-1206, hsa-miR-4786-5p, hsa-miR-661, hsa-miR-548bb-3p, hsa-miR-26a-5p
